mmu-miR-466f-3p
Mus musculus, RegNetwork

Targets (363):
1700028K03Rik, 2300009A05Rik, 4930562F07Rik, Abcc4, Abcd3, Adam22, Aff1, Aga, Agap3, AI464131, Aip, Akap8, Akap9, Akt3, Amigo2, Amtn, Anapc4, Anapc5, Anxa3, Ap2a1, Api5, Arhgap18, Arhgap24, Arhgef9, Arid1b,
Arl6ip1, Arl6ip6, Armcx2, Armh4, Asb3, Asxl1, Atad1, Atf7ip, Atp2a2, Atp5mc3, Aurka, AW551984, Bcl6, Bnc2, Braf, Brd10, Btaf1, Btbd7, Bub1b, Cabcoco1, Cacna2d2, Caprin2, Capzb, Cbln2, Cbx1,
Ccdc14, Ccdc169, Ccdc81, Ccer1, Ccser1, Cdc123, Cdc14b, Cdc73, Cdk6, Cdkn2d, Cenpi, Cep192, Cfap20, Chd5, Ciart, Clstn2, Cnot2, Cnot7, Cops4, Cox7a2, Csn1s2b, Csnk2a1, Ctdsp1, Ctla4, Ctsh,
Dbx2, Dcun1d4, Ddi2, Ddit4, Dennd4c, Depdc7, Dicer1, Dido1, Dkk1, Dlc1, Dlgap4, Dmd, Dnajb11, Dnajb9, Dnajc13, Dntt, Dtx4, Dusp6, Dyrk1a, Eapp, Egr1, Elavl4, Elf4, Elovl5, En1,
Erc1, Ercc8, Exoc8, Eya1, Fam135a, Fam171b, Fam204a, Fasl, Fastkd3, Faxc, Fbrs, Fbxw14, Fbxw15, Fbxw16, Fbxw22, Fezf1, Fgf14, Fggy, Foxg1, Foxo1, Foxp1, Foxr2, Fubp1, Gabrb2, Gabrr1,
Ggta1, Gli3, Glipr2, Glrx3, Gmeb1, Grin2b, Gripap1, Gucy1b1, Hace1, Hey1, Hivep1, Hnrnpa2b1, Hoxd3, Hspa14, Hspa5, Ier5, Il11ra1, Il11ra2, Il1rap, Il20, Irx3, Isca2, Itgb3, Itsn1, Kank1,
Kcmf1, Kcnj12, Klhl2, Lamtor3, Larp1b, Lats1, Lcorl, Lingo2, Lrch4, Lrif1, Lrp12, Lrrk2, Mafg, Magee1, Magel2, Map3k8, Mast4, Mat2b, Mcts1, Med1, Med10, Mef2c, Mfsd2a, Mier1, Mir99ahg,
Mkx, Mmp11, Mon2, Morc4, Mphosph6, Mplkip, Mppe1, Mta2, Mtf2, Mthfd2, Mtmr6, Myo1f, Ndc1, Ndrg3, Nfatc2ip, Nfil3, Nfkbid, Nfxl1, Nhsl1, Npy5r, Nr1d2, Nr4a1, Nrp2, Nrsn1, Nsmaf,
Obi1, Oca2, Ogfrl1, Olfm1, Olfml2b, Osbpl8, Pabpn1, Paip1, Papola, Pcdh18, Pcdh19, Pde3a, Pde4dip, Pdzd8, Perp, Pex3, Pgm2l1, Phactr2, Phf20l1, Pitpnb, Platr28, Plk4, Pmepa1, Pot1a, Ppip5k2,
Pramel25, Pramel26, Prdx6b, Prkag2, Prkra, Psd3, Psg17, Psma5, Psph, Ptbp1, Ptma, Ptpn12, Ptprk, Ptx3, Pwwp2a, Pwwp3b, Rab9, Rad51d, Rad54l2, Rapgef6, Rbm15, Rbm26, Rbm3, Rbm33, Rce1,
Rfx3, Rgs10, Rhob, Rhpn2, Ric8b, Rnf125, Rnf19b, Rnf220, Rnps1, Rrp12, Rtn4, Sap30, Sat1, Scamp1, Scg2, Sec31b, Sec61a2, Secisbp2, Senp6, Sesn3, Sfrp2, Sh2b1, Shb, Shisa5, Shisal2b,
Slc12a1, Slc12a2, Slc30a7, Slc39a8, Slc41a3, Slc4a1ap, Slc8a2, Slf2, Sltm, Smad6, Smarca1, Smarce1, Smco1, Smyd1, Snip1, Snrk, Snx16, Sox21, Sox5, Spag7, Srsf5, Ssbp2, Stac2, Stard7, Strip1,
Styk1, Sugp1, Syde1, Synj2, Tada1, Tank, Tasp1, Tbpl1, Tbr1, Tdrd9, Tead3, Tet2, Thsd7b, Timm10, Timm17b, Tll1, Tmcc1, Tmem161a, Tmem225, Tmem252, Tmem87b, Tmpo, Tnfsf18, Topbp1, Trafd1,
Trak1, Trim42, Trp53bp1, Tsc22d1, Ttk, Txnip, Uba3, Ubap2l, Ubash3b, Ube2q1, Ubl3, Ubn2, Ubr5, Unk, Usf3, Usp25, Usp34, Vat1, Vma21, Vps29, Vti1a, Wapl, Wfdc15a, Xdh, Xpo7,
Xpot, Xpr1, Xrn2, Ythdf2, Zbtb46, Zdhhc18, Zeb2, Zer1, Zfand6, Zfp367, Zfp462, Zmat2, Zmym2
